HOXB-AS3
Homo sapiens, Enrichr library lncHUB lncRNA Co-Expression

Set type: genes whose expression correlates most with the named gene across public RNA-seq samples
Resource: https://amp.pharm.mssm.edu/lnchub/

Genes (100):
LRRC46, MMEL1, CAPS, LIMS3, PPIAL4C, CARS2, PIERCE1, TTC21A, MAP2K6, DACT2, RNF183, WDR90, RUVBL2, EYA2, ARHGAP8, ERLN, HOXB2, DPCD, HOXB8, DRC12, SIGIRR, SOX17, ABHD11, WFDC2, AP1M2,
LIMS4, RASSF7, CIMIP2A, RANGRF, RFXANK, ANAPC4, ENO4, MSX1, DLX6, FOXJ1, CAMKMT, TMEM260, SPRY3, SPPL2B, HOXB6, EMX2, DYNLT1, ARMC3, HOXB7, RHEX, REM2, LGR5, HOXB4, CASP6, C1orf159,
HOXB3, PLPP2, TMA7, RIBC1, RSPH1, HOXB5, ASRGL1, UBE2D2, PPIAL4G, TEKT2, PRR5-ARHGAP8, STK36, WDR77, NOXA1, SLC25A39, DNAAF3, DNAJB13, NDUFS5, MECOM, CFAP45, CLDN3, CCNO, DLX5, ODAD1, CBY1,
SLC25A35, LLGL2, CCDC40, MEIS1, ELP3, STX18, H3-3A, TJP3, TMEM101, NUDT17, SMIM22, RPS2, CFAP157, CCDC157, CFAP298, AKAP19, CIMIP2C, IHH, HOXB9, CCDC24, IER5L, ARRDC1, TLE1, B9D2, HSPBP1
